positive regulation of programmed cell death
Aspergillus nidulans FGSC A4, Gene Ontology annotations

Any process that activates or increases the frequency, rate or extent of programmed cell death, cell death resulting from activation of endogenous cellular processes.

Identifier: GO:0043068
Synonyms: up regulation of programmed cell death; up-regulation of programmed cell death; upregulation of programmed cell death
Parent terms: is a regulation of programmed cell death; is a positive regulation of cellular process
Regulates: positively regulates programmed cell death
Child terms with annotated genes: positive regulation of apoptotic process (5)
Aspect: biological process
Evidence codes: IBA biological aspect of ancestor

Genes annotated directly (1):
- fmp52: involved in, IBA

Further genes annotated to more specific terms (5):
- ANIA_00394 (uncharacterized protein)
- ANIA_00403 (putative pyridine nucleotide-disulfide oxidoreductase AMID-like)
- ANIA_09315 (NAD(P)/FAD-dependent oxidoreductase)
- ANIA_08525 (uncharacterized protein)
- ste20
